aspartylglucosaminuria
Xenopus tropicalis, Alliance of Genome Resources disease annotations

A lysosomal storage disease that is characterized by delayed speech at 2-3 years of age, has material basis in mutations in the AGA gene that result in the absence or shortage of the aspartylglucosaminidase enzyme in lysosomes, preventing the normal breakdown of glycoproteins.

Identifier: DOID:0050461
Synonyms: AGA deficiencies; AGA deficiency; AGU; aspartylglucosamidase (AGA) deficiency; aspartylglucosamidase deficiencies; aspartylglucosamidase deficiency
Parent terms: is a lysosomal storage disease
Evidence codes: IEA electronic annotation

Associated genes (1):
- aga (aspartylglucosaminidase): implicated via orthology, IEA based on AGA (Hsa), Aga (Mmu)
